Compound: DDP-225
Species: Homo sapiens
Database: DGIdb

Targets (6):
- HTR3A (5-hydroxytryptamine receptor 3A): TTD, TdgClinicalTrial
- HTR3B (5-hydroxytryptamine receptor 3B): TdgClinicalTrial
- HTR3C (5-hydroxytryptamine receptor 3C): TdgClinicalTrial
- HTR3D (5-hydroxytryptamine receptor 3D): TdgClinicalTrial
- HTR3E (5-hydroxytryptamine receptor 3E): TdgClinicalTrial
- SLC6A2 (solute carrier family 6 member 2): TdgClinicalTrial
